RBL2 (Homo sapiens): relations recorded in curated interaction databases

RBL2 interacts with AAMP (BIND) [PMID 15525513]; AATF (BioGRID) [PMID 12450794]; ABHD2 (BIND) [PMID 15525513]; ACD (BIND) [PMID 15525513]; ACR (BIND) [PMID 15525513]; ADAMTS6 (BIND) [PMID 15525513, 15949438]; ADCY1 (BIND) [PMID 15525513]; ADIPOQ (BIND) [PMID 15525513]; AEN (BIND) [PMID 15525513]; AFG1L (BIND) [PMID 15525513, 15949438]; AKAP12 (BIND) [PMID 15525513, 15949438]; AKT1 (BIND) [PMID 15525513]; AKT1S1 (BIND) [PMID 15525513]; ALDH8A1 (BIND) [PMID 15525513, 15949438]; ALG5 (BIND) [PMID 12629508]; ALOX5AP (BIND) [PMID 15525513]; AMELX (BIND) [PMID 11799066, 15525513]; AP1B1 (BIND) [PMID 15525513]; APC (BIND) [PMID 15525513, 15949438]; APOA1 (BIND) [PMID 15525513]; AR (BIND) [PMID 11799066, 15525513]; ARHGAP11A (BIND) [PMID 15525513]; ARHGAP4 (BIND) [PMID 11799066, 15525513]; ARHGEF19 (BIND) [PMID 15525513, 15861133]; ARHGEF39 (BIND) [PMID 15525513].
RBL2 interacts with ARHGEF5 (BIND) [PMID 15525513]; ARNT2 (BIND) [PMID 15525513]; ARPC4 (BIND) [PMID 15525513]; ASCC2 (BIND) [PMID 15525513]; ASIC2 (BIND) [PMID 10766737, 15525513, 15861133]; ASIC4 (BIND) [PMID 15525513]; ASNS (BIND) [PMID 15525513]; ATM (BIND) [PMID 15525513]; ATP1B1 (BIND) [PMID 15525513, 15861133]; ATP5PO (BIND) [PMID 15525513]; ATP6AP1 (BIND) [PMID 11799066, 15525513]; AURKB (BIND) [PMID 10766737, 15525513, 15861133]; BAGE3 (BIND) [PMID 15525513]; BAX (BIND) [PMID 15525513]; BBC3 (BIND) [PMID 15525513]; BCCIP (BIND) [PMID 15525513]; BCL2 (BIND) [PMID 15525513]; BCL2L11 (BIND) [PMID 15525513]; BGLAP (BIND) [PMID 15525513, 15861133]; BID (BIND) [PMID 15525513]; BIK (BIND) [PMID 15525513]; BIRC2 (BIND) [PMID 15525513]; BIRC3 (BIND) [PMID 15525513]; BIRC5 (BIND) [PMID 10766737, 15271987, 15525513, 15861133]; BLVRB (BIND) [PMID 15525513].
RBL2 interacts with BMP15 (BIND) [PMID 11799066, 15525513]; BNIP1 (BIND) [PMID 15525513, 15949438]; BPIFB4 (BIND) [PMID 10766737, 15525513]; BRCA1 (BioGRID) [PMID 11521194, 21102443]; BRCC3 (BIND) [PMID 11799066, 15525513]; BRD2 (BIND) [PMID 15525513, 15949438]; BRD8 (BIND) [PMID 15525513, 15949438]; BRF1 (BIND/BioGRID/HPRD) [PMID 10330166]; BRF2 (HPRD) [PMID 10330166]; BRINP2 (BIND) [PMID 15525513, 15861133]; BRWD1 (BIND) [PMID 15525513]; BTG3 (IntAct) [PMID 35914814]; BTRC (BIND) [PMID 15525513]; C15orf40 (BIND) [PMID 15525513]; C1QTNF2 (BIND) [PMID 15525513, 15949438]; C1orf35 (BIND) [PMID 15525513, 15861133]; C20orf141 (BIND) [PMID 10766737, 15525513]; CACFD1 (BIND) [PMID 15525513]; CACNB3 (BIND) [PMID 15525513]; CAGE1 (BIND) [PMID 15525513, 15949438]; CAMK2A (BIND) [PMID 15525513, 15949438]; CAV1 (BIND) [PMID 15525513]; CAV2 (BIND) [PMID 15525513]; CCDC14 (BIND) [PMID 15525513]; CCL2 (BIND) [PMID 10766737, 15525513, 15861133].
RBL2 interacts with CCL27 (BIND) [PMID 15525513]; CCN2 (BIND) [PMID 15525513, 15949438]; CCNA1 (BioGRID/HPRD) [PMID 10022926]; CCNA2 (BIND/IntAct/BioGRID/HPRD) [PMID 8253383, 10766737, 12006580, 15525513, 17531812, 26186194 and 2 more]; CCNB1 (BIND/BioGRID) [PMID 15525513, 15949438, 33961781]; CCND1 (BIND/BioGRID/HPRD) [PMID 12006580, 15525513, 16600870]; CCND2 (BIND/IntAct/BioGRID) [PMID 15525513, 26186194, 28514442, 33961781]; CCND3 (IntAct/BioGRID/HPRD) [PMID 10572252, 16600870, 26186194, 28514442, 33961781]; CCNE1 (BioGRID/HPRD) [PMID 8253383, 9891079]; CCNE2 (IntAct) [PMID 17531812]; CCNO (BIND) [PMID 15525513, 15949438]; CD209 (BIND) [PMID 15525513]; CD82 (BIND) [PMID 15525513]; CDC14B (BIND) [PMID 15525513]; CDC20 (BIND) [PMID 15525513, 15861133]; CDC27 (BIND) [PMID 10766737, 15525513, 15861133]; CDC42EP5 (BIND) [PMID 15525513]; CDC6 (BIND) [PMID 10766737, 15525513, 15861133]; CDCA3 (BIND) [PMID 15525513]; CDH1 (BIND) [PMID 15525513]; CDH13 (BIND) [PMID 15525513]; CDK1 (BIND) [PMID 15525513]; CDK10 (BioGRID) [PMID 36736316]; CDK14 (BIND) [PMID 15525513]; CDK2 (IntAct/BioGRID/HPRD) [PMID 9188854, 9472014, 9891079, 10825149, 17531812, 23455922 and 6 more].
RBL2 interacts with CDK4 (BIND/IntAct/BioGRID/HPRD) [PMID 12006580, 15525513, 22094256, 33961781]; CDK6 (IntAct/BioGRID/HPRD) [PMID 12006580, 22094256]; CDK7 (BIND) [PMID 15525513, 15949438]; CDK9 (BioGRID) [PMID 36736316]; CDKN1A (BIND/BioGRID) [PMID 15525513, 15949438, 23443559, 33961781]; CDKN1B (BIND) [PMID 15525513]; CDKN2A (BIND) [PMID 15525513]; CEBPB (BIND) [PMID 10766737, 15525513]; CEL (BIND) [PMID 15525513]; CELSR1 (BIND) [PMID 15525513]; CENPE (BIND) [PMID 10766737, 15525513]; CENPN (BIND) [PMID 15525513]; CEP250 (BIND) [PMID 10766737, 15525513]; CFAP298 (BIND) [PMID 15525513]; CGAS (BIND) [PMID 15525513, 15949438]; CHMP1B (BIND) [PMID 15525513]; CITED1 (BIND/BioGRID) [PMID 11799066, 15525513, 33961781]; CITED2 (BIND) [PMID 15525513, 15949438]; CKS2 (BIND) [PMID 15525513]; CLASP2 (BIND) [PMID 15525513]; CLDN12 (BIND) [PMID 15525513]; CLN5 (BIND) [PMID 15525513]; CLU (BIND) [PMID 15525513]; CNGB3 (BIND) [PMID 15525513]; CNOT3 (BIND) [PMID 15525513].
RBL2 interacts with CNOT4 (BIND) [PMID 15525513]; CNR1 (BIND) [PMID 15525513, 15949438]; CNTNAP2 (BIND) [PMID 15525513]; COP1 (BIND) [PMID 15525513, 15861133]; COPZ2 (BIND) [PMID 10766737, 15525513, 15861133]; COX5B (BIND) [PMID 15525513]; CPNE1 (BIND) [PMID 10766737, 15525513]; CRAT (BIND) [PMID 15525513]; CREB1 (BIND) [PMID 15525513]; CREG1 (HPRD) [PMID 9710587]; CRIP1 (BIND) [PMID 15525513]; CRYZL1 (BIND) [PMID 15525513]; CSF2 (BIND) [PMID 15525513, 15949438]; CSNK1E (BIND) [PMID 15525513]; CSNK2A1 (BIND/BioGRID) [PMID 10766737, 15525513, 35271311]; CSNK2A2 (BioGRID) [PMID 35271311]; CSRP1 (BIND) [PMID 15525513, 15861133]; CSTF3 (BIND) [PMID 15525513]; CTAG1B (BIND) [PMID 11799066, 15525513]; CTBP1 (BioGRID) [PMID 21102443]; CTDSPL (BIND) [PMID 15525513]; CTF1 (BIND) [PMID 15525513]; CTSD (BIND) [PMID 15525513]; CUL1 (BioGRID) [PMID 12717421]; CXCL10 (BIND) [PMID 10766737, 15525513].
RBL2 interacts with CXCL8 (BIND) [PMID 10766737, 15525513]; CYB5R3 (BIND) [PMID 15525513]; CYCS (BioGRID) [PMID 33961781]; CYP19A1 (BIND) [PMID 15525513]; CYP1A1 (BIND) [PMID 15525513]; CYP24A1 (BIND) [PMID 10766737, 15525513]; CYP4A11 (BIND) [PMID 15525513, 15861133]; CYTH2 (BIND) [PMID 15525513]; DAPK1 (BIND) [PMID 15525513]; DCAF7 (IntAct) [PMID 35016035]; DCN (BIND) [PMID 15525513]; DCTN1 (BioGRID) [PMID 16600870]; DDB2 (BIND) [PMID 15525513]; DDX11 (BIND) [PMID 15525513]; DDX18 (BIND) [PMID 15525513]; DDX3X (BIND) [PMID 11799066, 15525513]; DDX3Y (BIND) [PMID 15525513]; DECR2 (BIND) [PMID 15525513]; DEPDC5 (BIND) [PMID 15525513]; DGKZ (IntAct/BioGRID/HPRD) [PMID 16286473]; DHX8 (BIND) [PMID 10766737, 15525513, 15861133]; DKC1 (BIND) [PMID 11799066, 15525513]; DLG2 (BIND) [PMID 15525513]; DLGAP5 (BIND) [PMID 15525513]; DMC1 (BIND) [PMID 15525513].
RBL2 interacts with DNAJC28 (BIND) [PMID 15525513]; DNALI1 (BIND) [PMID 15525513, 15861133]; DNASE1L1 (BIND) [PMID 11799066, 15525513]; DNMT1 (HPRD) [PMID 7760804]; DOLK (BIND) [PMID 15525513]; DOLPP1 (BIND) [PMID 15525513]; DPP9 (BIND) [PMID 15525513]; DSCAM (BIND) [PMID 15525513]; DUSP1 (BIND) [PMID 15525513, 15949438]; DYRK1A (IntAct/BioGRID) [PMID 23602568]; DYRK1B (IntAct/BioGRID) [PMID 23602568, 32707033]; E2F1 (BIND/IntAct/BioGRID) [PMID 7892279, 12096339, 12401786, 34591642]; E2F2 (BIND) [PMID 15525513, 15861133]; E2F4 (BIND/IntAct/DIP/BioGRID/HPRD) [PMID 7892279, 8657117, 9121766, 9343408, 9858615, 10830731 and 13 more]; E2F5 (BIND/IntAct/BioGRID/HPRD) [PMID 7760804, 7892279, 11319226, 11756542, 12789259, 16600870 and 1 more]; EBAG9 (BIND) [PMID 15525513]; EBNA1BP2 (BIND) [PMID 15525513, 15861133]; EEF1A1 (BIND) [PMID 15525513, 15949438]; EGR1 (BIND) [PMID 15525513, 15949438]; EGR2 (BIND) [PMID 15525513]; EHD1 (BIND) [PMID 15525513]; EHD3 (BIND) [PMID 15525513]; EIF4ENIF1 (BIND) [PMID 15525513]; EIF6 (BIND) [PMID 10766737, 15525513]; ELAVL1 (BioGRID) [PMID 19322201].
RBL2 interacts with ELK1 (BIND) [PMID 11799066, 15525513]; ELN (BIND) [PMID 15525513]; EMC4 (BIND) [PMID 15525513]; EMD (BIND) [PMID 11799066, 15525513]; EMILIN2 (BIND) [PMID 15525513]; ENO2 (BIND) [PMID 15525513]; ENPP2 (BIND) [PMID 15525513]; EP300 (BIND/HPRD) [PMID 12789259, 15525513]; EPAS1 (BIND) [PMID 15525513]; EPHA3 (BIND) [PMID 15525513]; ERBB2 (BIND) [PMID 10766737, 15525513, 15861133]; ERC1 (BIND) [PMID 15525513]; ERCC1 (BIND) [PMID 15525513]; ERCC2 (BIND) [PMID 15525513]; ERCC3 (BIND) [PMID 15525513]; ERCC8 (BIND) [PMID 15525513, 15949438]; ERGIC3 (BIND) [PMID 10766737, 15525513]; ERO1A (BIND) [PMID 15525513]; ERVW-1 (BIND) [PMID 15525513]; EVA1C (BIND) [PMID 15525513]; EXT1 (BIND) [PMID 15525513]; EZH2 (BioGRID) [PMID 15077161]; EZR (BIND) [PMID 15525513, 15949438]; F7 (BIND) [PMID 15525513]; FAAH (BIND) [PMID 15525513, 15861133].
RBL2 interacts with FAM234A (BIND) [PMID 15525513]; FAM3A (BIND) [PMID 11799066, 15525513]; FAS (BIND) [PMID 15525513]; FASLG (BIND) [PMID 15525513, 15861133]; FBXO7 (BIND) [PMID 15525513]; FBXO8 (BIND) [PMID 10766737, 15525513]; FGF1 (BIND) [PMID 15525513, 15949438]; FGF2 (BIND) [PMID 10766737, 15525513]; FGF4 (BIND) [PMID 15525513]; FGFR1 (BIND) [PMID 15525513]; FGFR4 (BIND) [PMID 15525513, 15949438]; FHIT (BIND) [PMID 15525513]; FLI1 (BIND) [PMID 15525513]; FLNA (BIND) [PMID 11799066, 15525513]; FLRT1 (BIND) [PMID 15525513]; FOS (BIND) [PMID 15525513]; FOSB (BIND) [PMID 15525513]; FOSL1 (BIND) [PMID 15525513]; FOXD1 (BIND) [PMID 15525513, 15949438]; FOXK1 (IntAct/BioGRID) [PMID 25609649]; FOXN3 (BIND) [PMID 15525513]; FOXO3 (BIND) [PMID 15525513, 15949438]; FOXP4 (BIND) [PMID 15525513, 15949438]; FST (BIND) [PMID 15525513, 15949438]; FUT3 (BIND) [PMID 15525513].
RBL2 interacts with FZD1 (BIND) [PMID 15525513]; FZD8 (BIND) [PMID 15525513]; G6PD (BIND) [PMID 11799066, 15525513]; GADD45G (BIND) [PMID 15525513]; GAL (BIND) [PMID 15525513]; GAL3ST1 (BIND) [PMID 15525513]; GALNT10 (BIND) [PMID 15525513, 15949438]; GALNT11 (BIND) [PMID 15525513]; GAP43 (BIND) [PMID 15525513]; GAPDH (BIND) [PMID 15525513]; GART (BIND) [PMID 15525513]; GBGT1 (BIND) [PMID 15525513]; GCC1 (BIND) [PMID 15525513]; GDF15 (BIND) [PMID 15525513]; GDI1 (BIND) [PMID 11799066, 15525513]; GET1 (BIND) [PMID 15525513]; GGNBP2 (BIND) [PMID 10766737, 15525513, 15861133]; GIPC1 (BIND) [PMID 15525513]; GJA1 (BIND) [PMID 15525513, 15949438]; GJB1 (BIND) [PMID 15525513]; GLRX (BIND) [PMID 15525513, 15949438]; GMPPA (BIND) [PMID 15525513]; GPI (BIND) [PMID 15525513]; GPS1 (BIND) [PMID 15525513]; GRAMD4 (BioGRID) [PMID 16600870].
RBL2 interacts with GRIA3 (BIND) [PMID 11799066, 15525513]; GRID1 (BIND) [PMID 15525513]; GSG1 (BIND) [PMID 15525513]; GSTM3 (IntAct) [PMID 17531812]; GSTP1 (BIND) [PMID 15525513]; GTF2E2 (BIND) [PMID 15525513]; GTF2H1 (BIND) [PMID 15525513]; GYPC (BIND) [PMID 15525513]; H2AC20 (BIND) [PMID 15525513, 15861133]; H2AC25 (BIND) [PMID 15525513, 15861133]; H2AC6 (BIND) [PMID 15525513, 15949438]; H2BC11 (BIND) [PMID 15525513, 15949438]; H2BC13 (BIND) [PMID 15525513, 15949438]; HAVCR1 (BIND) [PMID 15525513, 15949438]; HBB (BIND) [PMID 15525513]; HBE1 (BIND) [PMID 15525513]; HBP1 (BioGRID/HPRD) [PMID 9178770]; HDAC1 (DIP/BioGRID/HPRD) [PMID 7760804, 9724731, 9858615, 10969803, 11319226, 12789259]; HDAC3 (BIND) [PMID 15525513, 15949438]; HDAC7 (BIND) [PMID 15525513]; HERPUD1 (BIND) [PMID 15525513]; HESX1 (BIND) [PMID 15525513]; HEY1 (BIND) [PMID 15525513]; HIF1A (BIND) [PMID 15525513]; HIPK2 (BIND) [PMID 15525513].
RBL2 interacts with HLA-A (BIND) [PMID 15525513, 15949438]; HMGB3 (BIND) [PMID 11799066, 15525513]; HMGN1 (BIND) [PMID 15525513]; HMOX1 (BIND) [PMID 15525513]; HNF4A (BIND) [PMID 14988562]; HOXA1 (BIND) [PMID 15525513]; HOXA10 (BIND) [PMID 15525513]; HOXA11 (BIND) [PMID 15525513]; HOXA13 (BIND) [PMID 15525513]; HOXA3 (BIND) [PMID 15525513]; HOXA5 (BIND) [PMID 15525513]; HOXA6 (BIND) [PMID 15525513]; HOXA7 (BIND) [PMID 15525513]; HOXA9 (BIND) [PMID 15525513]; HOXC10 (BIND) [PMID 15525513]; HOXC8 (BIND) [PMID 15525513]; HPSE2 (BIND) [PMID 15525513]; HS6ST3 (BIND) [PMID 15525513]; HSD17B7 (BIND) [PMID 15525513, 15861133]; HSDL2 (BIND) [PMID 15525513]; ICAM1 (BIND) [PMID 15525513]; ID2 (BioGRID/HPRD) [PMID 8649364, 11034201, 16776654]; IDH3B (BIND) [PMID 10766737, 15525513]; IER2 (BIND) [PMID 15525513]; IER5L (BIND) [PMID 15525513].
RBL2 interacts with IFNAR1 (BIND) [PMID 15525513]; IFNGR2 (BIND) [PMID 15525513]; IFNW1 (BIND) [PMID 15525513]; IGF2 (BIND) [PMID 15525513]; IGF2-AS (BIND) [PMID 15525513]; IGFBP2 (BIND) [PMID 15525513]; IGFBP6 (BIND) [PMID 15525513]; IKBKG (BIND) [PMID 11799066, 15525513]; IL10RB (BIND) [PMID 15525513]; IL11 (BIND) [PMID 15525513]; IL1B (BIND) [PMID 15525513]; IL3 (BIND) [PMID 15525513, 15949438]; IL4 (BIND) [PMID 15525513, 15949438]; IL5 (BIND) [PMID 15525513, 15949438]; IL9 (BIND) [PMID 15525513, 15949438]; ING1 (BIND) [PMID 15525513]; INSR (BIND) [PMID 15525513]; IPO8 (BIND) [PMID 15525513]; IRAK1 (BIND) [PMID 11799066, 15525513]; IRF1 (BIND) [PMID 15525513, 15949438]; IRF3 (IntAct/BioGRID) [PMID 21903422]; ISCU (IntAct) [PMID 17531812]; ITGAX (BIND) [PMID 15525513]; ITGB3BP (BIND) [PMID 15525513, 15861133]; ITPR3 (BIND) [PMID 15525513, 15949438].
RBL2 interacts with ITSN1 (BIND) [PMID 15525513]; JMJD1C (BIND) [PMID 15525513]; JPH2 (BIND) [PMID 10766737, 15525513]; JUN (BIND) [PMID 15525513, 15861133]; JUNB (BIND) [PMID 15525513]; JUND (BIND) [PMID 15525513]; KATNAL1 (BIND) [PMID 15525513]; KCNAB1 (BIND) [PMID 15525513]; KCNAB2 (BIND) [PMID 15525513, 15861133]; KCNJ12 (BIND) [PMID 10766737, 15525513, 15861133]; KCNJ14 (BIND) [PMID 15525513]; KCNJ15 (BIND) [PMID 15525513]; KLF5 (BIND) [PMID 15525513]; KLK3 (BIND) [PMID 15525513]; KMT5B (BIND) [PMID 15750587]; KMT5C (BIND/HPRD) [PMID 15750587]; KRT6B (BIND) [PMID 15525513]; KRT8 (BIND) [PMID 15525513]; KRTAP6-3 (BIND) [PMID 15525513]; LACTB (BIND) [PMID 12629508]; LAMA3 (BIND) [PMID 15525513]; LAMA4 (BIND) [PMID 15525513, 15949438]; LAPTM4A (BIND) [PMID 15525513]; LAS1L (BIND) [PMID 11799066, 15525513]; LBX1 (BioGRID) [PMID 16600870].
RBL2 interacts with LCA5L (BIND) [PMID 15525513]; LDHC (BioGRID) [PMID 16600870]; LENG1 (BIND) [PMID 15525513]; LENG8 (BIND) [PMID 15525513]; LENG9 (BIND) [PMID 15525513]; LGALS8 (BIND) [PMID 15525513, 15861133]; LHX4 (BIND) [PMID 15525513, 15861133]; LIG1 (BIND) [PMID 15525513]; LIMS1 (BIND) [PMID 15525513]; LIN37 (IntAct/BioGRID) [PMID 17531812, 17671431, 30206359, 33961781]; LIN52 (IntAct/BioGRID) [PMID 17531812, 25917549]; LIN54 (IntAct/BioGRID) [PMID 17531812, 17671431, 19725879]; LIN9 (BIND/IntAct/BioGRID/HPRD) [PMID 15479636, 17159899, 17531812, 17671431, 33961781]; LINC00479 (BIND) [PMID 15525513]; LINC02913 (BIND) [PMID 15525513]; LMNB2 (BIND) [PMID 15525513]; LMO1 (BIND) [PMID 15525513]; LMO7 (BIND) [PMID 15525513]; LRBA (BIND) [PMID 10766737, 15525513]; LRP1B (BIND) [PMID 15525513]; LRRC17 (BIND) [PMID 15525513]; LSM5 (BIND) [PMID 15525513]; LTB4R2 (BIND) [PMID 15525513]; LTF (BIND) [PMID 15525513]; LUC7L (BIND) [PMID 15525513].
RBL2 interacts with MAGEA12 (BIND) [PMID 11799066, 15525513]; MAGEC2 (BIND) [PMID 11799066, 15525513]; MAN1A2 (BIND) [PMID 15525513, 15861133]; MANF (BIND) [PMID 15525513]; MAP1A (BIND) [PMID 15525513]; MAP3K1 (BIND) [PMID 15525513, 15949438]; MAP3K7 (BIND) [PMID 15525513, 15949438]; MAPKAPK3 (BIND) [PMID 15525513]; MARS1 (BIND) [PMID 15525513]; MCF2L (BIND) [PMID 15525513]; MCL1 (BIND) [PMID 15525513, 15861133]; MCM7 (BIND/BioGRID/HPRD) [PMID 9566894]; MDFI (BIND) [PMID 15525513, 15949438]; MDFIC (BIND) [PMID 15525513]; MDH2 (BIND) [PMID 15525513]; MDM2 (BIND) [PMID 15525513, 15577944]; ME1 (BIND) [PMID 15525513, 15949438]; MECP2 (BIND) [PMID 11799066, 15525513]; MED13 (BIND) [PMID 10766737, 15525513, 15861133]; MEIS1 (BIND) [PMID 15525513]; MELK (BIND) [PMID 15525513]; MEN1 (BIND) [PMID 15525513]; MET (BIND) [PMID 15525513]; METAP2 (BIND) [PMID 15525513]; METTL2B (BIND) [PMID 15525513].
RBL2 interacts with MFAP1 (BIND) [PMID 15525513]; MFGE8 (BIND) [PMID 15525513]; MGAT2 (BIND) [PMID 15525513]; MIGA2 (BIND) [PMID 15525513]; MINDY3 (BIND) [PMID 15525513]; MIR17HG (BIND) [PMID 15525513]; MIS18A (BIND) [PMID 15525513]; MKI67 (BIND) [PMID 15525513]; MKRN2 (BIND) [PMID 15525513]; MLH1 (BIND) [PMID 15525513]; MME (BIND) [PMID 15525513]; MMP1 (BIND) [PMID 15525513]; MMP14 (BIND) [PMID 15525513]; MMP2 (BIND) [PMID 15525513]; MNDA (HPRD) [PMID 16458891]; MORC2 (BIND) [PMID 15525513]; MPG (BIND) [PMID 15525513]; MPV17 (BIND) [PMID 15525513]; MRPL23 (BIND) [PMID 15525513]; MSH2 (BIND) [PMID 15525513]; MSH6 (BIND) [PMID 15525513]; MSX2 (BIND) [PMID 15525513, 15949438]; MT1G (BIND) [PMID 15735762]; MT2A (BIND) [PMID 15525513]; MT3 (BIND) [PMID 15525513].
RBL2 interacts with MTAP (BIND) [PMID 15525513]; MTCP1 (BIND) [PMID 11799066, 15525513]; MTMR1 (BIND) [PMID 11799066, 15525513]; MTO1 (BIND) [PMID 15525513, 15949438]; MTUS1 (BIND) [PMID 15525513]; MVP (BIND) [PMID 15525513]; MXI1 (BIND) [PMID 15525513]; MYADM (BIND) [PMID 15525513]; MYBL2 (BIND) [PMID 10766737, 15525513]; MYC (BIND) [PMID 12629508, 15525513]; MYCBP2 (BIND) [PMID 15525513]; MYOD1 (DIP) [PMID 9121766]; NAA35 (BIND) [PMID 15525513]; NAB2 (BIND) [PMID 15525513]; NBR2 (BIND) [PMID 10766737, 15525513, 15861133]; NCAM1 (BIND) [PMID 15525513]; NCAM2 (BIND) [PMID 15525513]; NCOA4 (BIND) [PMID 15525513]; NCOR2 (BIND) [PMID 15525513]; NDC80 (BIND) [PMID 15525513]; NDUFA3 (BIND) [PMID 15525513]; NDUFB6 (BIND) [PMID 15525513]; NEK1 (BIND) [PMID 10766737, 15525513]; NEK8 (BIND) [PMID 10766737, 15525513, 15861133]; NEO1 (BIND) [PMID 15525513].
RBL2 interacts with NFIL3 (BIND) [PMID 15525513]; NFKB2 (BIND) [PMID 15525513]; NFS1 (BIND) [PMID 10766737, 15525513]; NOC3L (BIND) [PMID 15525513]; NOP56 (BIND) [PMID 10766737, 15525513]; NPM1 (BIND) [PMID 15525513, 15949438]; NPRL3 (BIND) [PMID 15525513]; NPY (BIND) [PMID 15525513]; NR2F6 (BIND) [PMID 15525513]; NR5A2 (BIND) [PMID 15525513, 15861133]; NRIP1 (BIND) [PMID 15525513]; NTS (BIND) [PMID 15525513]; NUP98 (BIND) [PMID 15525513]; NUPR1 (BIND) [PMID 15525513]; OAZ1 (BIND) [PMID 15525513]; OCA2 (BIND) [PMID 15525513]; OSGEPL1 (BIND) [PMID 15525513]; OSTM1 (BIND) [PMID 15525513, 15949438]; P4HA2 (BIND) [PMID 15525513, 15949438]; PAPPA (BIND) [PMID 15525513]; PARP1 (BIND) [PMID 15525513, 15861133]; PAXBP1 (BIND) [PMID 15525513]; PBK (BIND) [PMID 15525513]; PC (BIND) [PMID 15525513]; PCBD1 (IntAct/BioGRID) [PMID 20211142].
RBL2 interacts with PCBP1 (BIND) [PMID 15525513]; PCCA (BIND) [PMID 15525513]; PCDHGA7 (BIND) [PMID 15525513, 15949438]; PCLO (BIND) [PMID 15525513]; PDE10A (BIND) [PMID 15525513, 15949438]; PDGFC (BIND) [PMID 10766737, 15525513]; PDLIM4 (BIND) [PMID 15525513, 15949438]; PEG10 (BIND) [PMID 15525513]; PELI2 (BIND) [PMID 15525513]; PENK (BIND) [PMID 15525513]; PEX19 (BIND) [PMID 15525513, 15861133]; PFDN5 (BIND) [PMID 15525513]; PFKP (BIND) [PMID 15525513]; PGAP6 (BIND) [PMID 15525513]; PHB1 (BioGRID/HPRD) [PMID 10376528]; PI4KB (BIND) [PMID 15525513, 15861133]; PIK3AP1 (BIND) [PMID 15525513]; PIK3R5 (BIND) [PMID 10766737, 15525513, 15861133]; PIN1 (BIND) [PMID 15525513]; PINK1 (BIND) [PMID 15525513, 15861133]; PIP5K1A (BIND) [PMID 15525513, 15861133]; PIP5K1B (BIND) [PMID 15525513]; PISD (BIND) [PMID 15525513]; PKD1 (BIND) [PMID 15525513]; PKD1L1 (BIND) [PMID 15525513].
RBL2 interacts with PKD2 (BIND) [PMID 10766737, 15525513]; PLAA (BIND) [PMID 15525513]; PLCB1 (BIND) [PMID 10766737, 15525513]; PLEKHB1 (BIND) [PMID 15525513]; PLPP3 (BIND) [PMID 15525513, 15861133]; PMAIP1 (BIND) [PMID 15525513]; PML (IntAct/BioGRID) [PMID 22002537]; PMS2 (BIND) [PMID 15525513]; PNKP (BIND) [PMID 15525513]; PNP (BIND) [PMID 15525513]; POGZ (BIND) [PMID 15525513, 15861133]; POLA1 (BIND) [PMID 11799066, 15525513]; POLR3K (BIND) [PMID 15525513]; POPDC2 (BIND) [PMID 15525513]; POT1 (BIND) [PMID 15525513]; POU4F3 (BIND) [PMID 15525513, 15949438]; PPARA (BIND) [PMID 15525513]; PPIA (BIND) [PMID 15525513]; PPP1R13B (BIND) [PMID 15525513]; PPP1R9B (BioGRID) [PMID 33537097]; PPP2CA (IntAct/BioGRID) [PMID 12915404, 15467457]; PRCP (BIND) [PMID 15525513]; PRDX4 (BIND) [PMID 11799066, 15525513]; PRICKLE4 (BIND) [PMID 15525513, 15949438]; PRR20C (BIND) [PMID 15525513].
RBL2 interacts with PRR20E (BIND) [PMID 15525513]; PRSS8 (BIND) [PMID 15525513]; PSCA (BIND) [PMID 15525513]; PSEN2 (BIND) [PMID 15525513, 15861133]; PSMA4 (BIND) [PMID 15525513]; PSMB4 (BIND) [PMID 15525513, 15861133]; PSMC4 (BIND) [PMID 15525513]; PSMD4 (BIND) [PMID 15525513, 15861133]; PSMD5 (BIND) [PMID 15525513]; PSMG1 (BIND) [PMID 15525513]; PSMG2 (BIND) [PMID 15525513]; PTGS2 (BIND) [PMID 15525513, 15861133]; PTPA (BIND) [PMID 15525513]; PTPN1 (BIND) [PMID 10766737, 15525513]; PTPN13 (BIND) [PMID 10766737, 15525513]; PTPN14 (IntAct) [PMID 22810586]; PTPN4 (BIND) [PMID 15525513]; PTPRD (BIND) [PMID 15525513]; PTPRG (BIND) [PMID 15525513]; PVT1 (BIND) [PMID 15525513]; PXK (BIND) [PMID 15525513]; PYGM (BIND) [PMID 15525513]; QPCTL (BIND) [PMID 15525513]; RAB34 (BIND) [PMID 10766737, 15525513, 15861133]; RAD50 (BIND/BioGRID) [PMID 15525513, 15949438, 16600870].
RBL2 interacts with RAD54L (BIND) [PMID 15525513, 15861133]; RAF1 (BIND/BioGRID/HPRD) [PMID 9819434]; RAP2C (BIND) [PMID 11799066, 15525513]; RARB (BIND) [PMID 15525513]; RARG (IntAct/BioGRID) [PMID 28514442, 33961781]; RASAL1 (BIND) [PMID 15525513]; RASGRP2 (BIND) [PMID 15525513]; RBBP4 (IntAct/BioGRID) [PMID 17531812, 33961781]; RBBP8 (IntAct/DIP/BioGRID/HPRD) [PMID 9721205, 10449734, 16600870, 27107012, 32296183]; RBBP9 (BioGRID/HPRD) [PMID 9697699]; RBL1 (BIND/IntAct/DIP/BioGRID) [PMID 10766737, 15467457, 15525513, 16381817, 17531812]; RBM39 (BIND) [PMID 10766737, 15525513]; RBMS3 (BIND) [PMID 15525513]; RBSN (BIND) [PMID 15525513]; RELA (BIND) [PMID 15525513]; RET (BIND) [PMID 15525513]; RFC1 (BIND) [PMID 10766737, 15525513]; RFX5 (BIND) [PMID 15525513, 15861133]; RFXAP (BIND) [PMID 15525513]; RGS4 (BIND) [PMID 15525513, 15861133]; RHBDF1 (BIND) [PMID 15525513]; RHOBTB3 (BIND) [PMID 15525513, 15949438]; RIC1 (BIND) [PMID 15525513]; RINT1 (BioGRID/HPRD) [PMID 16600870]; RIOK1 (BIND) [PMID 15525513, 15949438].
RBL2 interacts with RIOK3 (BIND) [PMID 15525513]; RIT2 (BIND) [PMID 15525513]; RNGTT (BIND) [PMID 15525513, 15949438]; RPL10 (BIND) [PMID 11799066, 15525513]; RPL23A (BIND) [PMID 15525513]; RPL39 (BIND) [PMID 15525513, 15949438]; RPRM (BIND) [PMID 15525513]; RPS9 (BIND) [PMID 15525513]; RRM1 (BIND) [PMID 15525513]; RRM2B (BIND) [PMID 15525513]; S100A4 (BIND) [PMID 15525513, 15861133]; SAMD13 (BIND) [PMID 15525513, 15861133]; SARS2 (BIND) [PMID 15525513]; SCARA5 (BIND) [PMID 15525513]; SCHIP1 (BIND) [PMID 15525513]; SCIN (BIND) [PMID 15525513]; SEC63 (BIND) [PMID 15525513, 15949438]; SELENBP1 (BIND) [PMID 15525513, 15861133]; SERF2 (BIND) [PMID 15525513]; SERPINA1 (BIND) [PMID 15525513]; SERPINB2 (BioGRID) [PMID 16397580]; SERPINB5 (BIND) [PMID 15525513]; SERPINB8 (BIND) [PMID 15525513]; SERPINE1 (BIND) [PMID 15525513]; SF1 (BIND) [PMID 15525513].
RBL2 interacts with SFI1 (BIND) [PMID 15525513]; SGK1 (BIND) [PMID 15525513, 15949438]; SHC1 (BIND) [PMID 15525513, 15861133]; SHQ1 (BIND) [PMID 15525513]; SIGLEC12 (BIND) [PMID 15525513]; SIPA1L1 (BIND) [PMID 15525513]; SKP1 (BioGRID) [PMID 12717421]; SKP2 (BioGRID) [PMID 12435635, 12717421]; SLC10A3 (BIND) [PMID 11799066, 15525513]; SLC1A2 (BIND) [PMID 15525513]; SLC22A4 (BIND) [PMID 15525513, 15949438]; SLC22A5 (BIND) [PMID 15525513, 15949438]; SLC25A19 (BIND) [PMID 10766737, 15525513, 15861133]; SLC2A5 (BIND) [PMID 15525513, 15861133]; SLC35F6 (BIND) [PMID 15525513]; SLC37A1 (BIND) [PMID 15525513]; SLC3A2 (BIND) [PMID 15525513]; SLC6A5 (BIND) [PMID 15525513]; SLCO4A1 (BIND) [PMID 10766737, 15525513]; SMARCA4 (BioGRID) [PMID 12434308]; SNAP29 (BIND) [PMID 15525513]; SNRPA (BIND) [PMID 15525513]; SNRPD2 (BIND) [PMID 15525513]; SNRPF (BIND) [PMID 15525513]; SNW1 (BioGRID/HPRD) [PMID 12466551].
RBL2 interacts with SNX1 (BIND) [PMID 15525513]; SNX27 (BIND) [PMID 15525513, 15861133]; SNX3 (BIND) [PMID 15525513, 15949438]; SOAT2 (BIND) [PMID 15525513]; SOD1 (BIND) [PMID 15525513]; SP1 (BIND) [PMID 15525513]; SP110 (BIND) [PMID 15525513]; SPAG4 (BIND) [PMID 10766737, 15525513]; SPATA13 (BIND) [PMID 15525513]; SPEG (BIND) [PMID 15525513]; SPI1 (BIND) [PMID 15525513]; SPRR1A (BIND) [PMID 15525513, 15861133]; SPTBN4 (BIND) [PMID 15525513]; SRC (BIND) [PMID 10766737, 15525513]; SREBF1 (BIND) [PMID 10766737, 15525513, 15861133]; SSR3 (BIND) [PMID 15525513]; ST7 (BIND) [PMID 15525513]; STAG2 (BIND) [PMID 11799066, 15525513]; STAR (BIND) [PMID 15525513]; STEAP2 (BIND) [PMID 15525513]; STK11IP (BIND) [PMID 15525513]; STYXL1 (BIND) [PMID 15525513]; SUSD2 (BIND) [PMID 15525513]; SUV39H1 (BioGRID/HPRD) [PMID 7760804, 12588981, 12789259]; SYK (BIND) [PMID 15525513].
RBL2 interacts with SYNJ1 (BIND) [PMID 15525513]; SYT8 (BIND) [PMID 15525513]; SYTL5 (BIND) [PMID 11799066, 15525513]; TADA3 (BIND) [PMID 15525513]; TAF1 (BioGRID/HPRD) [PMID 9242374]; TAF7 (BIND) [PMID 15525513, 15949438]; TAOK1 (BIND) [PMID 10766737, 15525513, 15861133]; TASOR2 (BIND) [PMID 15525513]; TBC1D1 (BIND) [PMID 10766737, 15525513]; TBC1D17 (BIND) [PMID 15525513]; TBC1D3 (BIND) [PMID 10766737, 15525513, 15861133]; TBL1X (BIND) [PMID 11799066, 15525513]; TBX3 (BIND) [PMID 15525513]; TBXA2R (BIND) [PMID 15525513]; TBXAS1 (BIND) [PMID 15525513]; TCF12 (BIND) [PMID 15525513]; TCF7 (BIND) [PMID 15525513, 15949438]; TCF7L2 (BIND) [PMID 15525513]; TCN1 (BIND) [PMID 15525513]; TEDC1 (BIND) [PMID 15525513]; TELO2 (BIND) [PMID 15525513]; TES (BIND) [PMID 15525513]; TFDP1 (IntAct/BioGRID/HPRD) [PMID 7760804, 8657117, 17531812]; TFDP2 (IntAct/BioGRID) [PMID 17531812, 33961781]; TFEB (BIND) [PMID 15525513, 15949438].
RBL2 interacts with TFF1 (BIND) [PMID 15525513]; TFPT (BIND) [PMID 15525513]; TGFB1 (BIND) [PMID 15525513]; TGFBR2 (BIND) [PMID 15525513]; TGM3 (BIND) [PMID 10766737, 15525513]; THOC2 (BIND) [PMID 11799066, 15525513]; TIMP1 (BIND) [PMID 11799066, 15525513]; TIMP3 (BIND) [PMID 15525513]; TKTL1 (BIND) [PMID 11799066, 15525513]; TM2D3 (BIND) [PMID 15525513]; TM4SF4 (BIND) [PMID 15525513]; TM9SF3 (BIND) [PMID 15525513]; TMEFF1 (BIND) [PMID 15525513]; TMEM187 (BIND) [PMID 11799066, 15525513]; TMEM41B (BIND) [PMID 15525513]; TMEM50B (BIND) [PMID 15525513]; TMLHE (IntAct) [PMID 17531812]; TNC (BIND) [PMID 15525513]; TNF (BIND) [PMID 15525513, 15949438]; TNFAIP3 (BIND) [PMID 15525513, 15949438]; TNFRSF10B (BIND) [PMID 15525513]; TNFSF18 (BIND) [PMID 15525513, 15861133]; TNRC6A (BIND) [PMID 15525513]; TNS1 (BIND) [PMID 15525513]; TOM1 (BIND) [PMID 15525513].
RBL2 interacts with TOP1 (BioGRID) [PMID 12549820]; TOPBP1 (BIND) [PMID 15525513]; TOPORS (BIND) [PMID 15525513]; TP53 (IntAct) [PMID 34591642]; TP53BP1 (BIND/BioGRID) [PMID 9233764, 15525513]; TP53BP2 (BIND) [PMID 15525513, 15861133]; TP53I3 (BIND) [PMID 15525513]; TP53INP1 (BIND) [PMID 15525513]; TRAF3 (BIND) [PMID 15525513]; TRAF5 (BIND) [PMID 15525513, 15861133]; TRERF1 (BIND) [PMID 15525513, 15949438]; TREX1 (BIND) [PMID 15525513]; TRIM13 (BIND) [PMID 15525513]; TRIM33 (BioGRID) [PMID 36261009]; TRIM5 (BIND) [PMID 15525513]; TRIM55 (BIND) [PMID 15525513]; TRIM58 (BIND) [PMID 15525513, 15861133]; TRIM6 (BIND) [PMID 15525513]; TRMT6 (BIND) [PMID 10766737, 15525513]; TRRAP (BIND) [PMID 15525513]; TSEN34 (BIND) [PMID 15525513]; TSGA10 (BIND) [PMID 15525513]; TSPAN32 (BIND) [PMID 15525513]; TSPO (BIND) [PMID 15525513]; TTF1 (BIND) [PMID 15525513].
RBL2 interacts with TTYH1 (BIND) [PMID 15525513]; TUFT1 (BIND) [PMID 15525513, 15861133]; TXNDC11 (IntAct/BioGRID) [PMID 26186194, 28514442, 33961781]; UBE2I (BIND) [PMID 15525513]; UBTF (HPRD) [PMID 11042686]; ULBP3 (BIND) [PMID 15525513, 15949438]; UQCC1 (BIND) [PMID 10766737, 15525513]; URB1 (BIND) [PMID 15525513]; URB1-AS1 (BIND) [PMID 15525513]; USH2A (BIND) [PMID 15735762]; USP4 (BioGRID) [PMID 11571651]; UVRAG (BIND) [PMID 15525513]; UXT (BIND) [PMID 12629508]; VGF (BIND) [PMID 15525513]; VHL (BIND) [PMID 15525513]; VIM (BIND) [PMID 15525513]; VPS72 (BIND) [PMID 15525513, 15861133]; WDHD1 (BIND) [PMID 15525513]; WDR19 (BIND) [PMID 10766737, 15525513]; WEE1 (BIND) [PMID 15525513]; WNK1 (BIND) [PMID 15525513]; WRNIP1 (BIND) [PMID 15525513, 15949438]; WWP2 (BIND) [PMID 15525513]; XAB2 (BIND) [PMID 15525513]; XBP1 (BIND/IntAct/BioGRID) [PMID 15525513, 20211142].
RBL2 interacts with XIAP (BIND) [PMID 11799066, 15525513]; XPA (BIND) [PMID 15525513]; XPR1 (BIND) [PMID 15525513, 15861133]; XRCC6 (BIND) [PMID 15525513]; YWHAH (BIND) [PMID 15525513]; ZFAT (BIND) [PMID 15525513]; ZIC3 (BIND) [PMID 11799066, 15525513]; ZNF219 (BIND) [PMID 15525513]; ZNF267 (BIND) [PMID 15525513]; ZNF302 (BIND) [PMID 15525513]; ZNF366 (BIND) [PMID 15525513, 15949438]; ZNF610 (BIND) [PMID 15525513]; ZNF613 (BIND) [PMID 15525513]; ZNF687 (BIND) [PMID 15525513, 15861133]; ZNF880 (BIND) [PMID 15525513]; ZPR1 (BIND) [PMID 15525513].
RBL2 is in a complex with ACTB (CORUM) [PMID 17620012]; API5 (CORUM) [PMID 17620012]; BANF2 (CORUM) [PMID 17620012]; BANP (CORUM) [PMID 16166625]; C1QBP (CORUM) [PMID 17620012]; CHD4 (CORUM) [PMID 17620012]; CKB (CORUM) [PMID 17620012]; DDX39A (CORUM) [PMID 17620012]; DNMT1 (CORUM) [PMID 12789259]; DPY30 (CORUM) [PMID 17620012]; E2F4 (IntAct/CORUM) [PMID 12096339, 12789259, 14681455, 17671431, 23842645, 35082292]; E2F5 (IntAct/CORUM) [PMID 7760804, 12789259, 14681455, 23842645, 35082292]; EMD (CORUM) [PMID 17620012]; EP300 (CORUM) [PMID 12789259]; H1-1 (CORUM) [PMID 17620012]; H3C1 (CORUM) [PMID 17620012]; H3C10 (CORUM) [PMID 17620012]; H3C11 (CORUM) [PMID 17620012]; H3C12 (CORUM) [PMID 17620012]; H3C2 (CORUM) [PMID 17620012]; H3C3 (CORUM) [PMID 17620012]; H3C4 (CORUM) [PMID 17620012]; H3C6 (CORUM) [PMID 17620012]; H3C7 (CORUM) [PMID 17620012]; H3C8 (CORUM) [PMID 17620012].
RBL2 is in a complex with HDAC1 (CORUM) [PMID 12789259, 16166625, 17620012]; HDAC3 (CORUM) [PMID 17620012]; HDGF (CORUM) [PMID 17620012]; HNRNPK (CORUM) [PMID 17620012]; HNRNPL (CORUM) [PMID 17620012]; HNRNPU (CORUM) [PMID 17620012]; ILF3 (CORUM) [PMID 17620012]; IQGAP1 (CORUM) [PMID 17620012]; LEMD3 (CORUM) [PMID 17620012]; LIN37 (IntAct/CORUM) [PMID 14681455, 17671431, 23842645, 35082292]; LIN52 (IntAct/CORUM) [PMID 14681455, 17671431, 23842645, 35082292]; LIN54 (IntAct/CORUM) [PMID 14681455, 17671431, 23842645, 35082292]; LIN9 (IntAct/CORUM) [PMID 14681455, 17671431, 23842645, 35082292]; LMNA (CORUM) [PMID 17620012]; LMNB1 (CORUM) [PMID 17620012]; LSM8 (CORUM) [PMID 17620012]; MCM2 (CORUM) [PMID 17620012]; MCM4 (CORUM) [PMID 17620012]; MCM6 (CORUM) [PMID 17620012]; MED4 (CORUM) [PMID 17620012]; NMI (CORUM) [PMID 17620012]; PDCD4 (CORUM) [PMID 17620012]; RB1 (CORUM) [PMID 17620012]; RBBP4 (IntAct/CORUM) [PMID 14681455, 17671431, 23842645, 35082292]; RBL1 (CORUM) [PMID 16166625, 17620012].
RBL2 is in a complex with RCOR1 (CORUM) [PMID 17620012]; SAP130 (CORUM) [PMID 17620012]; SAP18 (CORUM) [PMID 17620012]; SIN3A (CORUM) [PMID 16166625]; SIN3B (CORUM) [PMID 16166625]; SMARCB1 (CORUM) [PMID 17620012]; SMARCC1 (CORUM) [PMID 17620012]; SMARCC2 (CORUM) [PMID 17620012]; SNRPD1 (CORUM) [PMID 17620012]; SPTAN1 (CORUM) [PMID 17620012]; SUV39H1 (CORUM) [PMID 12789259]; TBL1XR1 (CORUM) [PMID 17620012]; TBL1Y (CORUM) [PMID 17620012]; TFDP1 (IntAct/CORUM) [PMID 7760804, 14681455, 23842645, 35082292]; TFDP2 (IntAct) [PMID 14681455, 23842645, 35082292]; THRA (CORUM) [PMID 17620012]; TRIM28 (CORUM) [PMID 17620012]; YWHAE (CORUM) [PMID 17620012]; YWHAQ (CORUM) [PMID 17620012].